Set: retinoblastoma
Species: Homo sapiens
Database: Harmonizome dataset Phosphosite Textmining Biological Term Annotations
Description: A retinal cell cancer and malignant neoplasm of retina and neuroblastoma and neuroendocrine tumors that derives_from the tissues of the retina. (Human Disease Ontology, DOID_768)
Set type: biological term
Association: protein-biological term associations by occurrence of biological term in abstracts of publications describing phosphosite on protein
Measurement: association by text-mining

Genes (54):
CCND3, SMAD3, RBL1, CEBPA, CDKN1B, FADD, EZR, GTF2A1, TP53, CREB1, H2AX, RPS6KB1, E2F1, MYH9, SRC, TCF3, MAGEA11, CDK4, CDK1, PA2G4, CDK2, ARID4A, EIF4B, MAPK1, EIF4EBP1,
AQP5, CHEK2, CDK6, H3C1, MAPK14, CDKN2A, MYCN, WDR77, ATM, RB1, E2F5, MAPK3, GJA1, BAD, CEBPB, SPRY2, PPP1R1C, AKT1, SERPINF1, FOXO1, CCND1, GSK3B, RBL2, CCNE2, ATF2,
ATR, FLNA, MDM2, ERF
